Organism: Homo sapiens
Source: Harmonizome dataset HMDB Metabolites of Enzymes
Set type: metabolite
Association: protein-metabolite associations by manual literature curation
Measurement: association by literature curation

Genes (34):
CES1, CD36, CPT1A, PNPLA4, DGAT1, LIPG, P4HB, CEL, LIPF, PNLIP, PLB1, CPT2, APOB, LIPE, MTTP, LPL, MOGAT2, SLC27A1, LIPC, MOGAT1, APOA5, PNLIPRP1, PNLIPRP2, APOA4, CETP,
CPT1B, APOC3, LIPA, APOE, APOA1, DGAT2, MGLL, MOGAT3, PNPLA3

Gene set: TG(22:5(4Z,7Z,10Z,13Z,16Z)/18:2(9Z,12Z)/18:3(9Z,12Z,15Z))
Link: http://www.hmdb.ca/metabolites/HMDB55030
